# ensheathing process

Organism: Homo sapiens
Source: Harmonizome dataset COMPARTMENTS Text-mining Protein Localization Evidence Scores
Set type: cellular component
Association: protein-cellular component associations from automated text-mining of biomedical literature
Measurement: association by text-mining

A cell projection (often from glial cells such as Schwann cells) that surrounds an unmyelinated axon or cell soma. (Gene Ontology, GO_1990015)

Genes (38):
- MAG (myelin associated glycoprotein)
- CLDN19 (claudin 19)
- CNTNAP1 (contactin associated protein 1)
- KCNA2 (potassium voltage-gated channel subfamily A member 2)
- EPB41L2 (erythrocyte membrane protein band 4.1 like 2)
- KCNA1 (potassium voltage-gated channel subfamily A member 1)
- KCNAB2 (potassium voltage-gated channel subfamily A regulatory beta subunit 2)
- GJC3 (gap junction protein gamma 3)
- MBP (myelin basic protein)
- GALC (galactosylceramidase)
- CNP (2',3'-cyclic nucleotide 3' phosphodiesterase)
- CNTN6 (contactin 6)
- MAGI2 (membrane associated guanylate kinase, WW and PDZ domain containing 2)
- GAL3ST1 (galactose-3-O-sulfotransferase 1)
- JAM3 (junctional adhesion molecule 3)
- MPDZ (multiple PDZ domain crumbs cell polarity complex component)
- SPTBN4 (spectrin beta, non-erythrocytic 4)
- CDH4 (cadherin 4)
- GJB1 (gap junction protein beta 1)
- MARVELD2 (MARVEL domain containing 2)
- PATJ (PATJ crumbs cell polarity complex component)
- CLDN5 (claudin 5)
- CDH1 (cadherin 1)
- A4GALT (alpha 1,4-galactosyltransferase (P1PK blood group))
- AGAP2 (ArfGAP with GTPase domain, ankyrin repeat and PH domain 2)
- CDH2 (cadherin 2)
- CLDN1 (claudin 1)
- WASL (WASP like actin nucleation promoting factor)
- MYOC (myocilin)
- CLDN7 (claudin 7)
- BCHE (butyrylcholinesterase)
- CNTN2 (contactin 2)
- CLDN3 (claudin 3)
- PMP22 (peripheral myelin protein 22)
- B3GAT1 (beta-1,3-glucuronyltransferase 1)
- TJP2 (tight junction protein 2)
- POLI (DNA polymerase iota)
- TJP1 (tight junction protein 1)
